# PMC2763133-729876.f1.xls-combo Down 2-Gene Symbol

Organism: Homo sapiens
Source: Enrichr library Rummagene signatures
Set type: gene sets mined from supplementary tables of open-access papers
Resource: https://rummagene.com/

Labelled down (889):
AASDHPPT, ABAT, ABCB7, ABCD3, ACACA, ACAT1, ACAT2, ACOT9, ACSS3, ADA, ADAMTS1, ADD3, ADH5, ADI1, ADPRM, ADSL, AGA, AKAP1, ALDH5A1, ALDH6A1, ALDH7A1, ANAPC1, ANKRD46, ANP32B, ANTXR1,
ANXA11, ANXA4, AP4M1, AP5M1, APOBEC3B, APOBEC3D, APOBEC3F, APOBEC3G, APOBEC3H, APP, ARHGAP12, ARHGAP6, ARID1A, ARMC1, ARRB1, ART3, ASAP1, ASAP2, ASB9, ASNS, ASPH, ASPM, ASXL2, ATAD2, ATF1,
ATG12, ATIC, ATMIN, ATP1B1, ATP2B1, ATR, AURKA, B9D1, BABAM1, BABAM2, BARD1, BAX, BBS4, BCAS2, BCHE, BCL2A1, BCL2L1, BFSP1, BICRAL, BIN1, BIRC5, BLVRA, BNIP1, BNIP3, BRCA2,
BTBD1, BUB1, BUB1B, BUB3, C2CD5, CA12, CACYBP, CADM1, CAMLG, CAMTA1, CAND1, CARHSP1, CASP6, CBFB, CBX5, CCDC169-SOHLH2, CCDC91, CCNA2, CCNE2, CCNF, CCT2, CCT6A, CD47, CDC25A, CDC37,
CDC42EP3, CDC45, CDC5L, CDC6, CDK4, CDK5, CDK8, CDKN3, CDYL, CELF2, CENPA, CENPE, CENPF, CENPM, CENPU, CEP55, CEP57, CEP63, CEP68, CEP76, CETN3, CFAP20, CHAF1A, CHAF1B, CHEK1,
CIAO1, CIRBP, CIT, CLINT1, CLNS1A, CLTB, CMTM6, CNN3, CNOT4, COIL, COMMD4, COMMD8, COPS2, COQ8A, COQ9, COX15, CPSF6, CREB1, CREM, CRIPT, CSE1L, CSGALNACT1, CSNK2A1, CSNK2A3, CSTF2T,
CTBP2, CTTN, CUL2, CUL4B, CUL5, CXADR, CYB5R2, CYBRD1, CYFIP2, CYP20A1, CYP27A1, CYRIB, DBT, DCAF10, DCPS, DCUN1D4, DCXR, DDB2, DDR2, DDX17, DDX18, DDX23, DDX24, DDX50, DEGS1,
DEK, DEPTOR, DERL1, DGUOK, DHFR, DHFR2, DHPS, DHRS7B, DHX9, DLC1, DLG1, DLGAP5, DMAC2L, DNAJC15, DNAJC2, DNAJC6, DNPH1, DPM3, DSCC1, DSG2, DSN1, DTL, DUT, DXO, DYRK1A,
DZIP3, EBAG9, ECI1, EED, EFHC1, EFNB3, EGFR, EHD1, EID1, EIF2AK1, EIF2S3, EIF2S3B, EIF3D, EIF4ENIF1, ELOVL6, EMC1, EMC9, ENPP1, EPHA3, EPM2AIP1, EPRS1, ERG28, ESRP1, ETFB, EXOSC2,
EXOSC4, EXOSC7, EXOSC8, EYA1, FABP7, FAM111A, FAM149B1, FAM216A, FANCI, FARSA, FBL, FBXO21, FBXO5, FBXW2, FEN1, FERMT1, FEZ2, FGF13, FJX1, FKTN, FOXD1, FOXJ3, FOXM1, FOXO3, FPGT,
FSD1, FXR1, FYN, FZD5, GABPB2, GABRA5, GAD1, GALK2, GALNT1, GALNT14, GALNT7, GAS7, GATB, GCH1, GDI2, GEMIN4, GEMIN6, GGH, GGNBP2, GHR, GINS1, GINS2, GJB1, GLG1, GLRX5,
GMDS, GMNN, GMPS, GNB5, GOLM1, GOLPH3L, GOSR1, GPHN, GPM6B, GPN1, GPSM2, GRK5, GRPEL1, GSN, GSS, GTF2H1, GTSE1, GYG1, H1-0, H2AX, H2AZ2, HACD1, HADH, HAPLN1, HEBP1,
HEMK2, HEXA, HEY1, HEY2, HGF, HIGD1A, HIRIP3, HJURP, HK2, HMGB1, HMGB2, HMGN3, HMGXB4, HMMR, HNRNPA3, HNRNPAB, HNRNPH3, HOXB7, HP1BP3, HS2ST1, HSD17B12, HSPE1, HTRA1, IARS1, IDS,
IFIH1, IFITM1, IFITM3, IFT122, IL11RA, IL1RAP, IMP3, ING1, ING3, INPP4B, INSIG2, INTS12, INTS7, INTS8, INTS9, IPO7, IRX5, ISG20L2, ITM2B, ITPRID2, IVNS1ABP, KATNB1, KCNMA1, KCNS3, KDM4B,
KDM4D, KDM4E, KDM4F, KHDRBS1, KIF14, KIF15, KIF18A, KIF18B, KIF1B, KIF23, KIF2A, KIF2C, KIFAP3, KIZ, KLHDC3, KLHL22, KLHL23, KNTC1, KPNA3, KRAS, KRCC1, LACTB2, LANCL1, LEF1, LEPROT,
LIMCH1, LIMS1, LMBRD1, LPCAT4, LPGAT1, LPL, LRPAP1, LRPPRC, LRRC14, LRRC40, LSM14A, LSM3, LSM4, LSM5, LTA4H, MACROH2A1, MAFB, MAGOH, MAP2K5, MAP9, MAPK1IP1L, MAPK3, MCAT, MCM10, MCM2,
MCM4, MCM5, MCM7, MDFIC, MECR, MED1, MED6, MELK, MELTF, MEOX2, MEPCE, METTL13, MGAT2, MICALL1, MIEF1, MKKS, MLST8, MMP16, MMUT, MNDA, MNS1, MPDZ, MPPED2, MREG, MRPL4,
MRPL57, MRPS16, MRPS18B, MRPS33, MRPS34, MRTO4, MSH6, MSRB1, MSRB2, MT1X, MT2A, MTCH2, MTG1, MTHFD1, MTHFD2, MTIF2, MTMR2, MTRR, MXI1, MYB, MYCBP2, MYLIP, MYO6, N4BP1, NAB1,
NAGA, NAP1L1, NASP, NAT10, NCAPD2, NCAPG, NCAPG2, NCAPH, NCBP1, NDC80, NDUFS3, NDUFV1, NEDD9, NEK9, NELFA, NELFE, NEMP1, NET1, NETO2, NFATC2IP, NFKBIA, NFYB, NIT2, NME7, NMI,
NOL11, NOL3, NOL8, NPAT, NPM1, NPRL2, NPTX2, NR3C1, NSD2, NSMCE4A, NUDT1, NUDT21, NUP133, NUP155, NUP37, NUP62, NUP85, NUP93, NUP98, NUSAP1, NXN, OARD1, OAT, ODC1, OGDHL,
OGT, OPN3, ORC4, OSGEPL1, PAFAH1B1, PAICS, PAIP1, PALLD, PALS1, PAM, PANK2, PAPOLA, PARP2, PARVB, PATZ1, PAWR, PBK, PCCB, PCLAF, PCNA, PCTP, PCYOX1, PCYOX1L, PDCD4, PDE4B,
PDE6D, PDHB, PDLIM3, PDLIM5, PDS5A, PECR, PEF1, PELI2, PEX1, PGRMC1, PHB1, PHGDH, PHTF2, PHYH, PICALM, PIGC, PIGF, PIGK, PIK3CA, PIK3R3, PIKFYVE, PIN4, PITRM1, PKNOX1, PKP4,
PLA1A, PLCB1, PLCB4, PLCXD1, PLK1, PLK4, PLOD2, PLPP3, PLS3, PLSCR4, PMAIP1, PMP22, PMPCB, PNN, PODXL, POLA1, POLA2, POLD3, POLE2, POLR1C, POLR2E, POLR2I, POLR3K, POP5, POT1,
PPA1, PPAT, PPIE, PPIG, PPM1B, PPM1D, PPP1R12A, PPP1R7, PPP3CA, PPP4C, PPWD1, PRC1, PRIM1, PRKAR2B, PRMT5, PRPF19, PRPF4, PRPF40A, PRPF6, PRPSAP2, PRUNE1, PSAT1, PSIP1, PSMA2, PSMA7,
PSMB8, PSMC2, PSMC3, PSMD4, PSME3IP1, PTCD2, PTER, PTPN11, PTTG1, PTTG2, PTTG3P, PUM1, PYHIN1, QKI, QPCT, QRSL1, QTRT1, RAB11FIP2, RAB2A, RAB5A, RABGAP1, RABGAP1L, RACGAP1, RAD1, RAD17,
RAD23A, RAD50, RAD51, RAD51AP1, RAD51C, RAD54B, RAI14, RAP1GDS1, RAPGEF2, RAPGEF5, RARS1, RASGRP1, RBBP4, RBBP8, RBM10, RBM15, RBM22, RBM25, RBM4, RECK, REEP1, RETREG2, REV3L, RFC1, RFC3,
RFC4, RFC5, RIPK4, RITA1, RMI1, RNASEH2A, RNASET2, RNF113A, RNF13, RNF141, RNF220, RNF41, RPA1, RPA2, RPA3, RPF1, RPIA, RPL22, RPS21, RPS6KA5, RPUSD2, RRAGD, RRM1, RRM2, RRP15,
RRP1B, RUVBL1, RUVBL2, RXYLT1, SACM1L, SAMD4A, SASH1, SCARB2, SDC2, SDHA, SDHC, SEH1L, SEMA3C, SERBP1, SERP1, SETD2, SFXN3, SGCD, SGK1, SH3YL1, SHCBP1, SHMT1, SHMT2, SHQ1, SIDT2,
SKA1, SKP2, SLC1A1, SLC1A4, SLC24A1, SLC25A15, SLC25A40, SLC26A2, SLC29A1, SLC30A9, SLC35A1, SLC35A3, SLC35E3, SLC39A6, SLC47A1, SLC47A2, SLC50A1, SLC7A11, SMARCA2, SMARCA4, SMARCD2, SMC2, SMC4, SMC6, SMNDC1,
SMPDL3A, SMYD2, SNRPA, SNRPD3, SNRPF, SNX17, SNX5, SOBP, SOHLH2, SORL1, SOX4, SP3, SPATA6, SPCS2, SPDL1, SRSF1, SRSF7, ST3GAL6, ST6GAL1, ST7, ST8SIA1, STARD7, STAT1, STEAP1, STEAP1B,
STIP1, STK32B, STON1, STON1-GTF2A1L, STX16, STX7, SUB1, SUMO3, SUPT16H, SURF1, SV2A, SWAP70, SYNCRIP, SYNM, SYT17, TAF12, TAF5, TAPBPL, TARBP1, TBC1D31, TBC1D5, TBCB, TBXAS1, TCEA1, TCF7L2,
TCFL5, TDP2, TEAD4, TERT, TFAM, TFAP2A, TFAP2B, TFDP2, TIAL1, TIPRL, TLE1, TMEM106B, TMEM106C, TMEM14A, TMEM158, TMEM33, TMEM50A, TMEM80, TMEM97, TMPO, TMX2, TMX4, TNC, TNFRSF11B, TNFRSF21,
TNKS2, TNS3, TOMM20, TOMM22, TOMM70, TOP2A, TOPBP1, TOR1AIP1, TPM1, TPP2, TPX2, TRAP1, TRAPPC2L, TRIM14, TRIM23, TRIM37, TRMT1L, TRRAP, TSEN2, TSFM, TSN, TSPAN3, TTC27, TTC3, TTC4,
TTF1, TTK, TUBD1, TUBG1, TUBGCP3, TUSC3, U2SURP, UBAP2L, UBE2D2, UBE2L3, UBE2L5, UBE3A, UBL3, UBP1, UBXN4, UCHL5, UNG, UQCRB, URI1, USP1, USP13, USP14, USP39, USP48, UTP14A,
UTP14C, UTP6, VBP1, VCAN, VDR, VEZF1, VPS26A, VRK1, VRK3, VTI1B, WAPL, WASHC3, WBP11, WDHD1, WDR59, WEE1, WLS, WRAP73, XPO1, XRCC4, XRCC5, XYLT1, YES1, YY1, ZBTB18,
ZBTB43, ZC3H13, ZC3H14, ZC3H15, ZCCHC10, ZEB1, ZFAND1, ZIC1, ZMPSTE24, ZNF292, ZNF395, ZNRD2, ZWILCH, ZWINT

Study: PMC2763133
